Organism: Nakaseomyces glabratus CBS 138
Source: Candida Genome Database phenotype annotations

Genes whose perturbation gives this phenotype (3):
- SLC1 (1-acylglycerol-3-phosphate O-acyltransferase SLC1): null, haploid, classical genetics PMID:40622137
- ALG6 (dolichyl-P-Glc:Man(9)GlcNAc(2)-PP-dolichol alpha-1,3-glucosyltransferase): null, haploid, classical genetics PMID:40622137
- RTA1 (Rta1p): overexpression, haploid, classical genetics PMID:40622137

Phenotype: resistance to chemicals: increased (ibrexafungerp)
Parent terms: is a resistance to chemicals: increased
